Disease: nevoid basal cell carcinoma syndrome
Species: Xenopus laevis
Database: Alliance of Genome Resources disease annotations
Description: A syndrome characterized by multiple early-onset basal cell carcinoma, multiple jaw keratocysts and skeletal abnormalities.
Identifier: DOID:2512
Synonyms: basal cell nevus syndrome; BCNS; fifth phacomatoses; fifth phacomatosis; Gorlin-Goltz syndrome; Gorlin syndrome
Parent terms: is a bone development disease; is a syndrome; is a Odontogenic Cysts; is a Multiple Abnormalities; is a Multiple Basal Cell Carcinoma
Child terms with annotated genes: nevoid basal cell carcinoma syndrome 1 (2); nevoid basal cell carcinoma syndrome 2 (2)
Evidence codes: IEA electronic annotation

Associated genes (6):
- ptch1.S (patched 1 S homeolog): marker via orthology, IEA based on PTCH1 (Hsa)
- ptch1.L (patched 1 L homeolog): marker via orthology, IEA based on PTCH1 (Hsa)
- smo.S (smoothened, frizzled class receptor S homeolog): marker via orthology, IEA based on SMO (Hsa)
- gli1.S (GLI family zinc finger 1 S homeolog): marker via orthology, IEA based on GLI1 (Hsa)
- gli1.L (GLI family zinc finger 1 L homeolog): marker via orthology, IEA based on GLI1 (Hsa)
- smo.L (smoothened, frizzled class receptor L homeolog): marker via orthology, IEA based on SMO (Hsa)

Further genes annotated to more specific terms (2):
sufu.L, sufu.S
